# PD227882

Organism: Homo sapiens
Source: Probes & Drugs

Targets (9):
- GAA (alpha glucosidase): biochemical pActivity 4.35
- LMNA (lamin A/C): biochemical pActivity 5.5
- FFP: biochemical pActivity 4.6
- FBXO3 (F-box protein 3): biochemical pActivity 5.1
- HSD17B10 (hydroxysteroid 17-beta dehydrogenase 10): biochemical pActivity 4.6
- MAPT (microtubule associated protein tau): biochemical pActivity 5.0
- RORC (RAR related orphan receptor C): biochemical pActivity 5.55
- TGR: biochemical pActivity 4.35
- SMN1 (survival of motor neuron 1, telomeric): biochemical pActivity 5.0
